microRNA set: PI4KB
Species: Homo sapiens
Database: miEAA, miRTarBase mature

microRNAs (5):
hsa-miR-331-3p, hsa-miR-877-3p, hsa-miR-18a-5p, hsa-miR-23b-3p, hsa-miR-191-5p
